Cap-H2 (Chromosome associated protein H2)
Drosophila melanogaster, TFLink, small- and large-scale evidence

Targets (160):
Abl, Actbeta, Alg9, ArfGAP1, arr, Asator, Atg3, ATPsynbeta, aux, baz, BCL7-like, Bet3, bol, Brca2, bun, CaMKII, CCT2, CG11076, CG11360, CG12772-RA, CG14235-RA, CG14795, CG16804, CG16903, CG1809,
CG1812, CG2003, CG2924, CG3038, CG31516, CG32221, CG32705, CG33170, CG33170-RA, CG33558-RA, CG33932, CG3626, CG3777, CG3918, CG42336, CG42340, CG42568, CG44774, CG4598, CG4612, CG5087, CG5885, CG6428, CG7227, CG7326,
CG8810, CG9469, CG9577, CheB42c, CheB42c-RA, cindr, CkIalpha, COX6B, CrebB, crp, CycA, CycB, cyst, dbeta3GnT, Dhpr, DnaJ-60, Dora, E(Pc), eIF4E1, Elp2, Ent1, ewg, ey, fs(1)h, FucT6,
G9a, Galphai, Git, Grp170, gw, heph, Hers, Hmt4-20, inc, Iswi, JIL-1, jumu, Khc-73, l(1)G0289, l(3)psg2, lectin-22C, lgs, Lk6, Map205, Marf1, mei-38, mib1, mim, Mo25, MTF-1,
myo, mys, NAT1, Nf-YA, nmo, Nrg, Nufip, Nufip-RA, Nup43, p120ctn, p120ctn-RA, Pc, Phf7, PhKgamma, PhKgamma-RA, Pi3K68D, pkaap, PlexA, plexA-RB, PlexB, Pop4, Rab26, Rab27, ras, RhoGAP19D,
RpL23A, RpL3, RpL30, Rpn1, Rpp20, RpS17, RpS29, RpS30, RpS3A, Rubicon, Sirup, SkpA, smg, Snx3, Socs16D, Socs16D-RA, spag, Srg3, stl, stx, Su(dx), Sxl, Tapdelta, TER94, Tfb1,
THADA, trc, Unc-76, UQCR-14, Vha55, Vml, Wdr62, WRNexo, xmas, Zdhhc8
